ZNF662 (zinc finger protein 662)
Homo sapiens, TransmiR v3, ChIP-seq

Level 1: binding at a predicted promoter (6):
hsa-mir-6724-1, hsa-mir-8089, hsa-mir-3648-1, hsa-mir-12136, hsa-mir-10401, hsa-mir-6724-3

Level 2: binding at a promoter supported by high-throughput data (1):
- hsa-mir-6866
